Organism: Gallus gallus
Source: miEAA, miRBase Seed family mature

microRNAs (2):
gga-miR-12229-3p, gga-miR-1595-3p

microRNA set: AGCCCCG
